Organism: Homo sapiens
Source: Enrichr library Rare Diseases AutoRIF ARCHS4 Predictions
Set type: genes associated with a disease
Resource: https://amp.pharm.mssm.edu/geneshot/

Genes (200):
ACACA, ACIN1, ADGRL2, AFDN, AP3D1, ARHGAP35, ARHGEF11, ARID1A, ARID3B, ATP11A, ATXN7L3, B4GALT5, BAZ2A, BCL9, BRWD3, C13orf42, CACHD1, CARM1, CBX2, CCAR2, CDC42BPB, CECR2, CEMIP2, CHD4, CLDN6,
CNOT1, COL18A1, COL4A5, CPSF7, CREBBP, CTNNB1, CTNND1, CYP2S1, DAG1, DDX17, DDX42, DENND5A, DIDO1, DNMT3B, EP300, EP400, EPB41L2, EPHA1, EPHB4, F11R, FBN3, FBXL19, FIGNL2, FRAS1, FREM2,
FUS, FZD5, FZD7, GATAD2A, GCN1, GLDC, GPC4, GPR107, GPR143, GTF2I, GTF2IP4, GTF3C1, HCFC1, HES3, HIP1, HNRNPA0, HNRNPA3, HNRNPL, HNRNPU, HNRNPUL1, HS6ST1, HTT, HUWE1, IGF2BP1, IGF2BP3,
IGF2R, IGSF3, ILF3, INCENP, IPO5, JARID2, KDM1A, KDM3B, KDM4A, KDM5C, KHSRP, KPNB1, LARGE2, LARP1, LGR4, LIN28A, LLGL1, LMNB1, LMNB2, LRP6, LRRK1, LRRN1, MAML1, MDN1, MLEC,
MTOR, MYH10, NACC1, NAV2, NECTIN1, NECTIN2, NEO1, NLGN4X, NONO, NOP9, NOTCH2, NR5A1, NSD1, NUFIP2, NUMA1, NUP205, PANK3, PBX2, PCDH1, PHC1, PHC1P1, PHRF1, PLCG1, PLEKHA8, PODXL,
POLR2A, POU5F1, PRKDC, PRPF8, PRR12, PRR14L, PRRC2A, PRRC2B, PRTG, PTAR1, PTBP1, PTK7, PTPN13, PTPRS, QSER1, RBM12, RBM15B, RCC2, RCOR2, SALL2, SELENON, SEMA6A, SEPHS1, SETD5, SFPQ,
SFRP1, SH3PXD2B, SLC16A1, SLC2A3, SLC7A3, SMARCC1, SMARCD1, SMG5, SMO, SNRNP200, SP1, SPINDOC, SPTBN1, SRCAP, SREBF2, SRRM2, STRN4, SYNGAP1, TBC1D16, TCF20, TCF3, TEAD2, TICRR, TJP1, TRIM24,
TRIM28, TRIM71, TRRAP, TTYH3, UBFD1, UBR4, UPF1, USP22, USP7, VANGL2, VAV2, VRTN, WDFY3, WNK1, WWC2, XPO1, YAP1, YLPM1, ZBTB12, ZC3H7B, ZCCHC14, ZMYM3, ZNF592, ZNF609, ZSCAN10

Set: Ocular coloboma-imperforate anus
